Organism: Homo sapiens
Source: ChEA3 tissue library, pancreas
Content: genes co-expressed with the factor in samples of this tissue

Co-expressed genes (300):
NR1D2, GPRIN1, SLC23A2, LHFPL4, CPLX2, SOWAHA, SCAMP5, CAND2, WDR37, HLF, RP3-403A15.5, RORC, MPP2, ABCG1, SERINC1, RNF6, PEX5, RAB39B, CRY2, RETREG2, ARHGAP44, GPRASP1, TSHZ1, TMX4, UBL3,
SLC6A6, LINGO4, ARPP19, CLGN, PHC2, SLC25A46, SYT11, KCNH2, PTPRN, GPRASP2, TMEM179, TUNAR, GPAT4, CRMP1, CAMKK1, PNMA2, CDS2, FUT5, NKX6-1, BPNT2, DDX24, ZNF853, KIAA0408, RUNDC3A, RRAGD,
ATP6V0A1, NAP1L2, MTMR3, ATXN1L, RAB11FIP5, ARHGEF37, TMEM167B, NCKAP1, KCTD18, CERK, AMIGO1, RCAN2, MAPK8IP1, MYO1D, RAPH1, MAPKAPK2, CDK5R1, MAGEE1, MOAP1, FEM1B, INSYN1, MAP3K2, TMED7, VWA7, SARAF,
CYLD, LRRC3C, CMTM4, CIRBP, CACNG5, ZNF664, SCARB2, ECPAS, RNF19B, DYNLL2, ABHD2, TADA2B, SYT7, KLF11, ENPP4, PPP2CB, C2orf69, USP2, VPS26B, SHISAL1, OLFM1, KCNG3, GOLM2, PRDM4, TMEM132D,
SYBU, CCNY, NAPB, SNX9, LRIG1, SYT13, FOXJ3, GPR27, PJA2, PPM1L, ATP6V1B2, SMPD1, CTC-559E9.9, EPM2AIP1, TMCC3, MRGPRE, TMEM150C, SLC6A17, FMN2, GOLGA5, IDS, ANKH, PAK6, TERF2IP, NAP1L3,
XKR7, EFCC1, WASL, CYB561D1, FUBP3, ANXA7, CSDE1, PCDHB4, AL049829.1, AFTPH, LDLRAP1, PAM, ANKRD6, SEC22C, LMO2, MEF2A, UBE2QL1, MACO1, FAM199X, SYP, MTUS2, CPEB4, SOCS5, CIPC, RCAN3,
CAPN7, UNC119B, IP6K1, FAM168B, HMGCLL1, GABARAPL1, ALKBH5, SYT4, RTL6, MFSD6, ZHX3, DIP2C, PNMA8A, PCDHB10, KIF13A, LAMP1, BCL2L2, SLC30A9, TGFBRAP1, SLC71A1, PCDHB7, USP38, CREBL2, MAP6, SNAP91,
SPRYD3, KLHDC10, ZFAND5, NR3C1, SRXN1, BAG5, TCAF2P1, CD93, MTCL3, TSNAX, ZMYND11, RETREG1, ZBTB4, ARL8B, FAM135B, UBXN6, CCDC47, LONRF2, ERLEC1, TPPP, MXRA7, ACP3, DENND6A, PCDHGA2, SEC24D,
ENSA, NAT16, EMC10, RAB2A, MAPK8IP2, PFKFB2, NFE2L1, ANKRD18EP, PDZRN3, EAF1, RNF103, BMI1, ZC3H12C, GPRASP3, HIPK3, IFT70A, GDAP1, HNRNPH2, EPC2, KIF5C, EEIG1, CPE, PHF2, AMER3, SH3GL2,
RAB21, PRKAR1A, DNAJB2, SLC4A10, TPD52, PDZD8, SAMD8, WDR45B, BLTP3B, ZNF24, CCDC149, PPM1E, PDXP, FBXO33, SURF4, GGA2, PKD2, SOCS7, CEBPG, PLCL2, SCG3, CLU, PLEKHF2, PNMA1, COG3,
TMEM200A, FBXO21, DPP8, THAP5, PP2D1, NR3C2, HSPA13, FBXW4, AMFR, EIF4B, RAB3GAP1, CFAP97, UBE2J1, FBXO25, TBC1D4, GNAS, STXBP5L, MARCHF8, BCL2L11, C9orf72, TBC1D9, C6orf89, UFL1, PTPRN2, KIF3B,
ANKRD34C, PPP1R3F, ARMCX4, MTMR6, RORA, ATMIN, SLC2A13, SCG5, USP30, DNAJB14, ZNF639, NAA30, RAB5A, RCBTB1, SCAMP1, KLF9, FOXO1, VGF, CDC50B, AP1AR, ZRANB1, INS, PGBD5, ZMIZ1, APBA1

Transcription factor: TEF (TEF transcription factor, PAR bZIP family member)
